# sideroblastic anemia 1

Organism: Mus musculus
Source: Alliance of Genome Resources disease annotations
Evidence codes: IEA electronic annotation

A sideoblastic anemia that is characterized by the presence of microcytic hypochromic anemia and iron overload, and has material basis in X-linked inheritance of mutation in the ALAS2 gene that enocdes aminolevulinic acid synthase that catalyzes the first step in heme production.

Associated genes (1):
- Alas2 (aminolevulinic acid synthase 2, erythroid): implicated via orthology, IEA based on ALAS2 (Hsa)

Identifier: DOID:0060063
Synonyms: ANH1; congenital sideroblastic anaemia; Erythroid 5-Aminolevulinate Synthase Deficiency; Hereditary Iron-Loading Anemia; hereditary sideroblastic anemia; sex-linked hypochromic sideroblastic anemia
Parent terms: is a hypochromic microcytic anemia; is a X-linked recessive disease; is a sideroblastic anemia
